Organism: Homo sapiens
Source: Harmonizome dataset HumanCyc Pathways
Set type: pathway
Association: protein-pathway associations from curated pathways
Measurement: association by literature curation

Genes (9):
ACMSD, AFMID, DHTKD1, HAAO, IDO1, IDO2, KMO, KYNU, TDO2

Gene list: tryptophan degradation
The chemical reactions and pathways resulting in the breakdown of tryptophan, the chiral amino acid 2-amino-3-(1H-indol-3-yl)propanoic acid. (Gene Ontology, GO_0006569)
Link: http://humancyc.org/HUMAN/NEW-IMAGE?type=PATHWAY&object=TRYPTOPHAN-DEGRADATION-1
